Organism: Rattus norvegicus
Source: Gene Ontology annotations
Aspect: molecular function
Evidence codes: IEA electronic annotation; ISO sequence orthology; ISS sequence or structural similarity

Genes annotated directly (2):
- Cdyl (chromodomain Y-like): enables, ISS; IEA; ISO
- Echs1: enables, IEA

GO term: (2E)-butenoyl-CoA hydratase activity
Catalysis of the reaction: 3-hydroxybutanoyl-CoA = (2E)-butenoyl-CoA + H2O. (2E)-butenoyl-CoA is also known as crotonoyl-CoA.
Identifier: GO:0120092
Synonyms: crotonyl-CoA hydratase activity
Parent terms: is a 3-hydroxyacyl-CoA dehydratase activity
